Organism: Mus musculus
Source: miEAA, GO Annotations indirect mature

microRNAs (52):
mmu-miR-717 mmu-miR-3097-3p mmu-miR-19b-3p mmu-miR-344d-3p mmu-miR-410-3p mmu-miR-149-5p mmu-miR-329-3p mmu-miR-148b-3p mmu-miR-466m-3p mmu-miR-1843a-5p mmu-miR-466o-3p mmu-miR-3474 mmu-miR-466c-3p mmu-miR-875-5p mmu-miR-297b-3p mmu-miR-544-5p mmu-miR-30e-5p mmu-miR-743b-3p mmu-miR-9-5p mmu-miR-19a-3p mmu-miR-130a-3p mmu-miR-467g mmu-miR-1968-5p mmu-miR-466e-3p mmu-miR-26a-5p
mmu-miR-466b-3p mmu-miR-466g mmu-miR-590-3p mmu-miR-301b-3p mmu-miR-721 mmu-miR-466p-3p mmu-miR-130b-3p mmu-miR-764-3p mmu-miR-466a-3p mmu-miR-362-3p mmu-miR-7b-5p mmu-miR-377-3p mmu-miR-541-5p mmu-miR-3473d mmu-miR-152-3p mmu-miR-148a-3p mmu-miR-743a-3p mmu-miR-1b-5p mmu-miR-669f-3p mmu-miR-24-3p mmu-miR-466d-3p mmu-miR-301a-3p mmu-miR-344e-3p mmu-miR-5098 mmu-miR-674-5p
mmu-miR-509-5p mmu-miR-340-5p

microRNA set: WASH complex (GO:0071203)
